Transcription factor: ZNF732 (zinc finger protein 732)
Species: Homo sapiens
Database: ChEA3 tissue library, skin
Content: genes co-expressed with the factor in samples of this tissue

Co-expressed genes (300):
RP5-1155K23.4, LIN28A, CECR2, TRIM71, BNIP3P9, ANKRD18CP, SALL4, L1TD1, CTD-2561J22.2, NR6A1, CRIP3, USP44, DNMT3B, LIN28B, ACVR2B, SEPHS1, TET1, GRID2, BEND4, ZFP42, FAM169A, AC124312.1, RIMS4, CRIPTO, JARID2,
WNK3, SNRPN, KLKB1, NLN, SINHCAF, UNC5D, VASH2, FZD5, TUNAR, CRYGEP, USP28, JADE1, ZNF525, STRBP, ARID3B, MSH2, ADD2, RP11-520B13.8, NANOG, VRTN, IGF2BP1, PHC1, PRM1, POLR3G, PHC1P1,
RP11-554D14.2, RP11-255A11.4, ZIC5, PRDM14, AASS, NMRK2, PIM2, TAFA4, GABRB3, N4BP3, VWDE, CAMKV, PROKR1, JAKMIP2, ZNF121, LARP7, RP11-277E18.2, DPPA4, MSANTD3-TMEFF1, RASL11B, RP11-524C21.1, GABRA5, ZDHHC19, SALL2, TERF1,
CNTNAP2, KIF1A, UGP2, OGDHL, PDE9A, SYT6, MDN1, OTX2, RAB17, KLHDC7A, KCNG3, H2BC9, CD24, DLGAP5, SEMA6A, NAP1L3, DGKK, RP11-168P6.2, GALNT17, SET, BNIP3P22, QTRT1P1, YBX2, ZNF730, ZIC3,
RP11-530A18.1, CBS, RCOR2, H2BC14, TEX15, APELA, SYT1, ANOS1, KIF5C, KLHL23, STK26, CALB1, UBE2V2P4, GRPR, H1-6, AC027612.4, CACNA1I, ZNF678, SCN4A, H1-3, FAM220CP, SNAI3, PDZD4, TUBB2B, PSIP1,
LL0XNC01-16G2.1, PIPOX, CBX2, NIPSNAP1, H2BC6, NDUFB8P1, CNMD, IPPKP1, RPL39L, TMEM132B, KDM6A, IL17RD, ALPK3, MYCLP1, ZNF92, ZNF589, RAB11FIP4, ADCY2, MED12L, RP1-302G2.5, KDM1A, FGFR4, PHF21B, HTR7, SLC7A3,
USP9X, KIRREL2, ZSCAN10, CHST4, PRKCQ, UNC13A, PRSS44P, SUPT20HL2, RP11-397K18.1, H2BC10, PODXL, RP11-420K14.3, RP11-114H24.2, ZNF93, CTC-412M14.6, CENPVL1, RP11-141O19.1, ZNF462, ZNF850, RP11-240B13.2, ABCB10P1, LRRC3B, ZDHHC22, ZNF695, IGSF21,
ZNF724, SLC2A3, FAM131B, PLA2G3, SCG3, H1-5, IGF2BP3, BUB1B, LA16C-349E11.1, H4C6, TMEM178B, HLA-DPB2, CRYGB, ANKRD24, PCDHAC1, JPH3, OR3A2, GDF3, NUDT10, MTND2P14, NLGN4X, C13orf42, SYT4, EPHA1, NANOGP8,
CALCR, RAB15, RAB3C, ARHGAP19, SYNGR3, ZNF398, H3C11, TRIM24, MT1H, BNIP3P17, ADAMTS20, RP5-862P8.2, ZNF90, C16orf96, NUP205, GLDC, DPEP3, MSX2P1, RIMS3, LCK, H2AC7, ZIC2, HELLS, FNBP1L, TSPAN33,
LRFN2, GFPT2, PRSS46P, CPNE9, NKAIN1, JMJD1C, CGNL1, MSH6, PLAAT5, RP11-427P5.2, CCDC92B, LEFTY1, MTND1P19, NNAT, H4C9, H2BC5, DNA2, NFE2L3, ACLY, TDRP, KNOP1, MCRIP2P1, PIF1, GHRHR, CEBPZ,
AGPAT5, PROM1, AC104131.1, GOLGA6D, ZNF204P, TBX22, ZNF551, HSP90AB1, TNNI3, TCF15, RCC2, UCMA, LHFPL4, PRSS50, H2BC17, ZNF483, PNMA3, LIG3, PAWR, ORC1, MFSD6L, CACNG5, ENHO, BEND3, KDM5B,
HPD, RNF2P1, ADCY8, HSPA4, IGSF1, SMARCA5, B3GALT1, PCYT1B, ENTREP2, RP11-131K17.1, ERVMER34-1, DCP2, DPYSL3, H2AC8, KBTBD8, AIF1L, ZNF423, LAPTM4B, H3C12, CHST8, H2BC7, PRSS45P, NODAL, TEK, ADCY5
